Organism: Homo sapiens
Source: Human Phenotype Ontology gene annotations

Genes with this phenotype in their diseases (96):
- PIGT (phosphatidylinositol glycan anchor biosynthesis class T): Intellectual disability-seizures-hypophosphatasia-ophthalmic-skeletal anomalies syndrome (ORPHA:369837, occasional)
- LAT (linker for activation of T cells): severe combined immunodeficiency due to LAT deficiency (OMIM:617514, 3/3)
- IL6ST (interleukin 6 cytokine family signal transducer): hyper-IgE recurrent infection syndrome 4A, autosomal dominant (OMIM:619752, 4/12)
- ITGAV (integrin subunit alpha V): immune dysregulation, neurodevelopmental defects, and colitis (OMIM:621375, 1/2)
- DCLRE1C (DNA cross-link repair 1C): T-B-NK+ severe combined immunodeficiency due to DCLRE1C deficiency (ORPHA:275, frequent); Omenn syndrome (OMIM:603554, 1/1)
- CD40 (CD40 molecule): hyper-IgM syndrome type 3 (OMIM:606843)
- ZBTB24 (zinc finger and BTB domain containing 24): immunodeficiency-centromeric instability-facial anomalies syndrome 2 (OMIM:614069, 5/7)
- POLD1 (DNA polymerase delta 1, catalytic subunit): immunodeficiency 120 (OMIM:620836, 3/4)
- NBN (nibrin): Nijmegen breakage syndrome (OMIM:251260, 2/2)
- HLA-DQB1 (major histocompatibility complex, class II, DQ beta 1): celiac disease (OMIM:212750)
- PIGG (phosphatidylinositol glycan anchor biosynthesis class G (EMM blood group)): Wolf-Hirschhorn syndrome (ORPHA:280, frequent)
- IPO8 (importin 8): VISS syndrome (OMIM:619472, 3/4)
- IGKC (immunoglobulin kappa constant): Recurrent infections associated with rare immunoglobulin isotypes deficiency (ORPHA:183675, occasional)
- LRBA (LPS responsive beige-like anchor protein): combined immunodeficiency due to LRBA deficiency (OMIM:614700, 7/9)
- REL (REL proto-oncogene, NF-kB subunit): immunodeficiency 92 (OMIM:619652, 1/1)
- KMT2D (lysine methyltransferase 2D): Kabuki syndrome (ORPHA:2322, occasional); Kabuki syndrome 1 (OMIM:147920, 4/13)
- SPI1 (Spi-1 proto-oncogene): agammaglobulinemia 10, autosomal dominant (OMIM:619707, 6/6)
- PRIM1 (DNA primase subunit 1): primordial dwarfism-immunodeficiency-lipodystrophy syndrome (OMIM:620005, 3/5)
- IGLL1 (immunoglobulin lambda like polypeptide 1): agammaglobulinemia 2, autosomal recessive (OMIM:613500, 1/1)
- NSD2 (nuclear receptor binding SET domain protein 2): Wolf-Hirschhorn syndrome (ORPHA:280, frequent)
- ADA (adenosine deaminase): severe combined immunodeficiency, autosomal recessive, T cell-negative, B cell-negative, NK cell-negative, due to adenosine deaminase deficiency (OMIM:102700)
- NFKBIA (NFKB inhibitor alpha): Hypohidrotic ectodermal dysplasia with immunodeficiency (ORPHA:98813, occasional)
- IL2RG (interleukin 2 receptor subunit gamma): T-B+NK- severe combined immunodeficiency due to gamma chain deficiency (ORPHA:276, frequent); T-B+ severe combined immunodeficiency due to gamma chain deficiency (OMIM:300400)
- CPLX1 (complexin 1): Wolf-Hirschhorn syndrome (ORPHA:280, frequent)
- NELFA (negative elongation factor complex member A): Wolf-Hirschhorn syndrome (ORPHA:280, frequent)
- CBLB (Cbl proto-oncogene B): autoimmune disease, multisystem, infantile-onset, 3 (OMIM:620430, 1/3)
- SASH3 (SAM and SH3 domain containing 3): immunodeficiency 102 (OMIM:301082, 3/4)
- ATM (ATM serine/threonine kinase): ataxia telangiectasia (OMIM:208900, 1/2)
- STIM1 (stromal interaction molecule 1): combined immunodeficiency due to STIM1 deficiency (OMIM:612783, 1/3)
- ICOS (inducible T cell costimulator): immunodeficiency, common variable, 2 (OMIM:240500, 5/5); immunodeficiency, common variable, 1 (OMIM:607594, 5/5)
- IRF2BP2 (interferon regulatory factor 2 binding protein 2): immunodeficiency, common variable, 14 (OMIM:617765, 3/3)
- IL2RA (interleukin 2 receptor subunit alpha): immunodeficiency due to CD25 deficiency (OMIM:606367, 1/1)
- BLM (BLM RecQ like helicase): Bloom syndrome (OMIM:210900); Bloom syndrome (ORPHA:125, frequent)
- BACH2 (BACH transcriptional regulator 2): immunodeficiency 60 (OMIM:618394, 3/3)
- PMM2 (phosphomannomutase 2): PMM2-congenital disorder of glycosylation (OMIM:212065)
- CTLA4 (cytotoxic T-lymphocyte associated protein 4): Autoimmune lymphoproliferative syndrome due to CTLA4 haploinsuffiency (ORPHA:436159, frequent); autoimmune lymphoproliferative syndrome due to CTLA4 haploinsufficiency (OMIM:616100, 53/119)
- TOM1 (target of myb1 membrane trafficking protein): immunodeficiency 85 and autoimmunity (OMIM:619510, 2/2)
- CD79B (CD79b molecule): agammaglobulinemia 6, autosomal recessive (OMIM:612692, 2/2)
- IRF4 (interferon regulatory factor 4): immunodeficiency 131 (OMIM:621097, 7/7)
- TCN2 (transcobalamin 2): transcobalamin II deficiency (OMIM:275350); Transcobalamin II deficiency (ORPHA:859, frequent)
- CASP8 (caspase 8): autoimmune lymphoproliferative syndrome type 2B (OMIM:607271, 1/2)
- RNU6ATAC (RNA, U6atac small nuclear): Mendez-Johnson immunoneurologic syndrome (OMIM:621585, 3/3)
- TNFRSF13B (TNF receptor superfamily member 13B): immunodeficiency, common variable, 2 (OMIM:240500, 5/5); Immunoglobulin A Deficiency 2 (OMIM:609529)
- ALG12 (ALG12 alpha-1,6-mannosyltransferase): ALG12-congenital disorder of glycosylation (OMIM:607143, 1/1)
- CSNK2A1 (casein kinase 2 alpha 1): Okur-Chung neurodevelopmental syndrome (OMIM:617062, 1/5)
- IKZF2 (IKAROS family zinc finger 2): immunodysregulation with variable immunodeficiency and autoimmunity (OMIM:621233, 1/1)
- CARD11 (caspase recruitment domain family member 11): BENTA disease (OMIM:616452, 1/1)
- MTOR (mechanistic target of rapamycin kinase): Macrocephaly-intellectual disability-neurodevelopmental disorder-small thorax syndrome (ORPHA:457485, very rare); macrocephaly-intellectual disability-neurodevelopmental disorder-small thorax syndrome (OMIM:616638, 11/11)
- LYN (LYN proto-oncogene, Src family tyrosine kinase): autoinflammatory disease, systemic, with vasculitis (OMIM:620376, 1/3)
- PLCG2 (phospholipase C gamma 2): autoinflammation-PLCG2-associated antibody deficiency-immune dysregulation (OMIM:614878, 2/2)
- ZNF341 (zinc finger protein 341): hyper-IgE recurrent infection syndrome 3, autosomal recessive (OMIM:618282, 1/11)
- RFX5 (regulatory factor X5): MHC class II deficiency 5 (OMIM:620818); MHC class II deficiency 3 (OMIM:620816, 1/5)
- TYMS (thymidylate synthetase): digenic dyskeratosis congenita (OMIM:620040, 4/9)
- CD19 (CD19 molecule): immunodeficiency, common variable, 2 (OMIM:240500, 5/5); immunodeficiency, common variable, 3 (OMIM:613493, 3/4)
- IKBKG (inhibitor of nuclear factor kappa B kinase regulatory subunit gamma): ectodermal dysplasia and immunodeficiency 1 (OMIM:300291, 2/2); Hypohidrotic ectodermal dysplasia with immunodeficiency (ORPHA:98813, occasional)
- LCK (LCK proto-oncogene, Src family tyrosine kinase): severe combined immunodeficiency due to LCK deficiency (OMIM:615758, 1/1)
- RAG1 (recombination activating 1): T-B-NK+  severe combined immunodeficiency due to complete RAG1/2 deficiency (ORPHA:331206, very frequent); Omenn syndrome (OMIM:603554, 1/1)
- TNFRSF13C (TNF receptor superfamily member 13C): immunodeficiency, common variable, 2 (OMIM:240500, 5/5)
- STAT2 (signal transducer and activator of transcription 2): primary immunodeficiency with post-measles-mumps-rubella vaccine viral infection (OMIM:616636, 2/2)
- TOP2B (DNA topoisomerase II beta): B-cell immunodeficiency, distal limb anomalies, and urogenital malformations (OMIM:609296, 9/11)
- RAI1 (retinoic acid induced 1): Smith-Magenis syndrome (ORPHA:819, occasional)
- PIK3R1 (phosphoinositide-3-kinase regulatory subunit 1): Activated PI3K-delta syndrome 2 (ORPHA:693681, frequent); immunodeficiency 36 with lymphoproliferation (OMIM:616005, 4/4)
- CR2 (complement C3d receptor 2): immunodeficiency, common variable, 2 (OMIM:240500, 5/5); immunodeficiency, common variable, 7 (OMIM:614699, 1/1)
- WAS (WASP actin nucleation promoting factor): Wiskott-Aldrich syndrome (OMIM:301000, 1/1)
- PTPRC (protein tyrosine phosphatase receptor type C): immunodeficiency 105 (OMIM:619924, 2/2)
- AK2 (adenylate kinase 2): reticular dysgenesis (OMIM:267500, 5/6)
- NFKB2 (nuclear factor kappa B subunit 2): immunodeficiency, common variable, 10 (OMIM:615577, 4/4)
- CTBP1 (C-terminal binding protein 1): Wolf-Hirschhorn syndrome (ORPHA:280, frequent)
- PIK3CD (phosphatidylinositol-4,5-bisphosphate 3-kinase catalytic subunit delta): immunodeficiency 14b, autosomal recessive (OMIM:619281, 3/3)
- NHEJ1 (non-homologous end joining factor 1): Cernunnos-XLF deficiency (OMIM:611291, 8/10)
- ITCH (itchy E3 ubiquitin protein ligase): syndromic multisystem autoimmune disease due to ITCH deficiency (OMIM:613385, 1/1)
- JAK3 (Janus kinase 3): T-B+NK- severe combined immunodeficiency due to JAK3 deficiency (ORPHA:35078, occasional)
- TCF3 (transcription factor 3): agammaglobulinemia 8b, autosomal recessive (OMIM:619824, 3/3)
- RAG2 (recombination activating 2): T-B-NK+  severe combined immunodeficiency due to complete RAG1/2 deficiency (ORPHA:331206, very frequent); Omenn syndrome (OMIM:603554, 1/1)
- KDM6A (lysine demethylase 6A): Kabuki syndrome (ORPHA:2322, occasional); Kabuki syndrome 1 (OMIM:147920, 4/13)
- DNMT3B (DNA methyltransferase 3 beta): immunodeficiency-centromeric instability-facial anomalies syndrome 1 (OMIM:242860)
- HLA-DQA1 (major histocompatibility complex, class II, DQ alpha 1): celiac disease (OMIM:212750)
- OTULIN (OTU deubiquitinase with linear linkage specificity): autoinflammation, panniculitis, and dermatosis syndrome, autosomal dominant (OMIM:621030, 1/1)
- LIG1 (DNA ligase 1): immunodeficiency 96 (OMIM:619774, 6/6)
- IGHG2 (immunoglobulin heavy constant gamma 2 (G2m marker)): Recurrent infections associated with rare immunoglobulin isotypes deficiency (ORPHA:183675, occasional)
- NFE2L2 (NFE2 like bZIP transcription factor 2): immunodeficiency, developmental delay, and hypohomocysteinemia (OMIM:617744, 1/4)
- TNFRSF11A (TNF receptor superfamily member 11a): autosomal recessive osteopetrosis 7 (OMIM:612301, 2/4)
- AICDA (activation induced cytidine deaminase): hyper-IgM syndrome type 2 (OMIM:605258, 18/18)
- SEC61A1 (SEC61 translocon subunit alpha 1): immunodeficiency, common variable, 15 (OMIM:620670, 8/11)
- RFXAP (regulatory factor X associated protein): MHC class II deficiency 4 (OMIM:620817, 4/4)
- CD40LG (CD40 ligand): hyper-IgM syndrome type 1 (OMIM:308230)
- DOCK11 (dedicator of cytokinesis 11): autoinflammatory disease, multisystem, with immune dysregulation, X-linked (OMIM:301109, 2/5)
- UNG (uracil DNA glycosylase): hyper-IgM syndrome type 5 (OMIM:608106, 3/3)
- BLNK (B cell linker): agammaglobulinemia 4, autosomal recessive (OMIM:613502, 1/1)
- PIK3CG (phosphatidylinositol-4,5-bisphosphate 3-kinase catalytic subunit gamma): immunodeficiency 97 with autoinflammation (OMIM:619802, 2/2)
- MOGS (mannosyl-oligosaccharide glucosidase): MOGS-congenital disorder of glycosylation (OMIM:606056, 1/1); MOGS-CDG (ORPHA:79330, frequent)
- MAP3K14 (mitogen-activated protein kinase kinase kinase 14): immunodeficiency 112 (OMIM:620449, 3/3)
- RNF168 (ring finger protein 168): RIDDLE syndrome (ORPHA:420741, very frequent)
- CAVIN1 (caveolae associated protein 1): congenital generalized lipodystrophy type 4 (OMIM:613327)
- LETM1 (leucine zipper and EF-hand containing transmembrane protein 1): Wolf-Hirschhorn syndrome (ORPHA:280, frequent)
- BTK (Bruton tyrosine kinase): Bruton-type agammaglobulinemia (OMIM:300755, 2/3)

Genes in whose patients this phenotype was looked for and not seen (1):
- ORAI1 (ORAI calcium release-activated calcium modulator 1): combined immunodeficiency due to ORAI1 deficiency (OMIM:612782, 0/5)

Further genes annotated to more specific terms (7):
- ATP6AP1 (ATPase H+ transporting accessory protein 1)
- CD247 (CD247 molecule)
- CD3D (CD3 delta subunit of T-cell receptor complex)
- CD3E (CD3 epsilon subunit of T-cell receptor complex)
- IVNS1ABP (influenza virus NS1A binding protein)
- KNSTRN (kinetochore localized astrin (SPAG5) binding protein)
- SYK (spleen associated tyrosine kinase)

Phenotype: Decreased circulating IgA concentration
Decreased levels of immunoglobulin A (IgA).
Identifier: HP:0002720
Synonyms: Decreased circulating IgA level; Decreased IgA; Decreased immunoglobulin A; Gamma-A globulin deficiency; IgA deficiency; Low levels of immunoglobulin A
Parent terms: is a Decreased circulating immunoglobulin concentration; is a Abnormal circulating IgA concentration
Child terms with annotated genes: Chronic decreased circulating IgA concentration (8)
